# PMC8046804-41467 2021 22478 MOESM11 ESM.xlsx-Del AA-TCGA-Unnamed 31 TEAD1

Organism: Homo sapiens
Source: Enrichr library Rummagene transcription factors
Set type: gene sets mined from supplementary tables of open-access papers
Resource: https://rummagene.com/

Genes (207):
ADAM19, ADAMTS2, ADRA1B, ANXA6, ARL10, ATOX1, ATP10B, ATP6V0E1, B4GALT7, BNIP1, BOD1, BOD1L2, BTNL9, C1QTNF2, CANX, CBY3, CCDC69, CCNG1, CCNJL, CDHR2, CLINT1, CLK4, CLTB, CNOT6, CNOT8,
COL23A1, CPEB4, CPLX2, CREBRF, CYFIP2, DBN1, DCTN4, DDX41, DOCK2, DOK3, DRD1, DUSP1, EBF1, EFCAB9, EIF4E1B, ERGIC1, F12, FABP6, FAF2, FAM114A2, FAM193B, FAT2, FAXDC2, FBLL1, FBXW11,
FGF18, FGFR4, FLT4, FNDC9, FOXI1, G3BP1, GABRA1, GABRA6, GABRB2, GABRG2, GABRP, GALNT10, GARIN3, GEMIN5, GFPT2, GLRA1, GM2A, GMCL1, GMCL2, GPRIN1, GPX3, GRIA1, GRK6, GRM6, HAND1,
HAVCR1, HAVCR2, HIGD2A, HIGD2B, HK3, HMMR, HNRNPAB, HNRNPH1, HRH2, IL12B, INSYN2B, IRGM, ITK, KCNIP1, KCNMB1, KIAA1191, KIF4A, KIF4B, LARP1, LCP2, LMAN2, LSM11, LTC4S, MAML1, MAPK9,
MAT2B, MED7, MFAP3, MGAT1, MGAT4B, MRNIP, MRPL22, MSX2, MXD3, MYOZ3, N4BP3, NDST1, NEURL1B, NHP2, NIPAL4, NKX2-5, NMUR2, NOP16, NPM1, NSD1, NSG2, NUDCD2, OR2V2, OR2Y1, OR4F16,
OR4F21, OR4F29, OR4F3, PANK3, PDLIM7, PFN3, PHYKPL, PPP1R2, PPP1R2B, PPP1R2P1, PRELID1, PROP1, PRR7, PTTG1, PTTG2, PTTG3P, PWWP2A, RAB24, RACK1, RANBP17, RARS1, RASGEF1C, RBM22, RGS14, RMND5B,
RNF130, RNF145, RNF44, RPS14, RUFY1, SAP30L, SCGB3A1, SFXN1, SGCD, SH3PXD2B, SIMC1, SLC34A1, SLC36A1, SLC36A2, SLC36A3, SLIT3, SLU7, SMIM3, SNCB, SOX30, SPARC, SPDL1, SQSTM1, STC2, STK10,
SYNPO, TBC1D9B, TENM2, THG1L, THOC3, TIMD4, TLX3, TMED9, TNIP1, TRIM41, TRIM52, TRIM7, TSPAN17, TTC1, UBLCP1, UBTD2, UIMC1, UNC5A, WWC1, ZFP2, ZFP62, ZNF346, ZNF354A, ZNF354B, ZNF354C,
ZNF454, ZNF486, ZNF506, ZNF679, ZNF722, ZNF735, ZNF879

Study: PMC8046804
